Organism: Caenorhabditis elegans
Source: Alliance of Genome Resources curated wild-type expression

Genes expressed here (3):
- egl-18 (Putative transcription factor egl-18): (Nematoda Life Stage, in situ reporter) PMID:11532911
- elt-6 (Transcription factor elt-6): (Nematoda Life Stage, in situ reporter) PMID:11532911
- ten-1 (EGF-like domain-containing protein;Teneurin-1;Tox-GHH domain-containing protein): (Nematoda Life Stage, in situ reporter) PMID:15936327

Structure: ABprppappp
embryonic cell
Identifier: WBbt:0006388
Parent terms: is a embryonic cell
